FMR1 (fragile X messenger ribonucleoprotein 1)
Homo sapiens, TransmiR v3, ChIP-seq

Level 1: binding at a predicted promoter (6):
- hsa-mir-10396b
- hsa-mir-10396a
- hsa-mir-6724-2
- hsa-mir-3648-2
- hsa-mir-6724-4
- hsa-mir-3059
